Organism: Homo sapiens
Source: Probes & Drugs

Targets (6):
- AMPC: biochemical pActivity 6.2
- HPGD (15-hydroxyprostaglandin dehydrogenase): biochemical pActivity 4.9
- KDM4E (lysine demethylase 4E): biochemical pActivity 5.45
- GAA (alpha glucosidase): biochemical pActivity 5.35
- ALDH1A1 (aldehyde dehydrogenase 1 family member A1): biochemical pActivity 4.9
- MEX-5: biochemical pActivity 4.25

Compound: PD233005
